Organism: Mus musculus
Source: Gene Ontology annotations
Aspect: biological process
Evidence codes: IEA electronic annotation; ISO sequence orthology

Genes annotated directly (1):
- Slc10a6 (solute carrier family 10 (sodium/bile acid cotransporter family), member 6): involved in, ISO; IEA

GO term: sodium-dependent organic anion transport
The directed, sodium-dependent, movement of organic anions into, out of or within a cell, or between cells, by means of some agent such as a transporter or pore.
Identifier: GO:0043251
Parent terms: is a transmembrane transport
